Organism: Mus musculus
Source: MSigDB 2026.2.Mm, Mammalian Phenotype Ontology

Members (19):
Casz1, Ccn3, Dnm1l, Epas1, Epha3, Gbe1, Gnmt, Hey2, Lif, Lpl, Morf4l1, Myh10, Pecam1, Ptger4, Rap1gds1, Scn5a, Spta1, Th, Trex1

Gene list: MP_LIVER_VASCULAR_CONGESTION
obstruction of the normal flux of blood within the blood vessel network of the liver
Exact source: MP:0010019
